Organism: Homo sapiens
Source: Harmonizome dataset GeneRIF Biological Term Annotations
Set type: biological term
Association: gene-biological term associations from literature-supported statements describing functions of genes
Measurement: association by literature curation

Genes (51):
AIFM1, ALDOC, ANKRD1, ASCL1, ATM, ATXN1, ATXN1L, BCL2, BEAN1, CACNA1A, CACNA2D2, CALB1, CD59, CDR2, CTSL, DMD, DPP6, FAIM2, FMR1, GAD1, GRID2, GRID2IP, GRM1, HGF, HSPB1,
ITGA3, ITGAV, ITPR1, KCNK3, KCNK9, MFN1, NES, NFASC, OPA1, PLAT, PRKCG, PSEN1, RELN, SCN5A, SCT, SCTR, SHH, SOX1, SOX2, SOX9, SPTBN2, TBP, TOP1, TRPC3, TRPM4,
TSC2

Set: purkinje
